# ADP-ribose diphosphatase activity

Organism: Sus scrofa
Source: Gene Ontology annotations
Aspect: molecular function
Evidence codes: IBA biological aspect of ancestor; IDA direct assay; IEA electronic annotation

Catalysis of the reaction: ADP-ribose + H2O = AMP + D-ribose 5-phosphate.

Genes annotated directly (6):
- A0A8W4FA23: enables, IEA; IBA
- ADPRM (ADP-ribose/CDP-alcohol diphosphatase, manganese dependent): enables, IBA; IEA
- NUDT14 (nudix hydrolase 14): enables, IDA PMID:12429023; IEA
- NUDT5 (nudix hydrolase 5): enables, IEA; IBA
- NUDT6 (nudix hydrolase 6): enables, IBA
- NUDT9 (nudix hydrolase 9): enables, IEA; IBA

Identifier: GO:0047631
Synonyms: adenosine diphosphoribose pyrophosphatase activity; ADPR-PPase activity
Parent terms: is a pyrophosphatase activity
